Organism: Homo sapiens
Source: Human Phenotype Ontology gene annotations

Genes with this phenotype in their diseases (8):
- ATP2A1 (ATPase sarcoplasmic/endoplasmic reticulum Ca2+ transporting 1): Brody myopathy (OMIM:601003, 10/10)
- CAV3 (caveolin 3): rippling muscle disease 2 (OMIM:606072)
- MLIP (muscular LMNA interacting protein): myopathy with myalgia, increased serum creatine kinase, and with or without episodic rhabdomyolysis 1 (OMIM:620138, 1/7)
- PFKM (phosphofructokinase, muscle): glycogen storage disease VII (OMIM:232800, 1/1)
- PHKA1 (phosphorylase kinase regulatory subunit alpha 1): glycogen storage disease IXd (OMIM:300559)
- PYGM (glycogen phosphorylase, muscle associated): Glycogen storage disease due to muscle glycogen phosphorylase deficiency (ORPHA:368, occasional)
- SCN4A (sodium voltage-gated channel alpha subunit 4): Myotonia fluctuans (ORPHA:99734, frequent)
- SLC16A1 (solute carrier family 16 member 1): metabolic myopathy due to lactate transporter defect (OMIM:245340)

Phenotype: Exercise-induced muscle stiffness
A type of muscle stiffness that occurs following physical exertion.
Identifier: HP:0008967
Synonyms: Muscle stiffness with exercise; Muscle stiffness, exercise-induced
Parent terms: is a Muscle stiffness
